TSC1-TSC2 complex
Gallus gallus, Gene Ontology annotations

A protein complex consisting of at least tumerin and hamartin; its formation may regulate hamartin homomultimer formation. The complex acts as a GTPase activating protein (GAP) for the small GTPase (Rheb), and inhibits the TOR signaling pathway.

Identifier: GO:0033596
Synonyms: tuberin-hamartin complex; tuberous sclerosis complex
Parent terms: is a protein-containing complex; part of cytosol
Aspect: cellular component
Evidence codes: IBA biological aspect of ancestor; IEA electronic annotation

Genes annotated directly (3):
- A0A8V1AFM6: part of, IBA; IEA
- TBC1D7 (TBC1 domain family member 7): part of, IBA; IEA
- TSC2 (tuberous sclerosis 2): part of, IEA; IBA
